# herpesvirus

Organism: Homo sapiens
Source: Harmonizome dataset GeneRIF Biological Term Annotations
Set type: biological term
Association: gene-biological term associations from literature-supported statements describing functions of genes
Measurement: association by literature curation

Genes (159):
RAD21, TLR9, LGALS3, RELA, RAN, ALYREF, ICAM1, XRCC6, IRF9, EZH2, NFATC1, LCK, SUMO1, POLR2A, IFNA1, SKP2, PTPN11, STAT6, BIK, CSNK2A1, PARP1, STAT1, BIRC5, BSG, RIGI,
OAS1, AURKA, TLR3, CD46, EPAS1, IRAK1, H4C16, TNFAIP3, YY1, CD4, CDK6, HSP90AA1, DEK, TNF, MAP3K14, KRAS, HLA-A, PECAM1, IL32, CDKN1A, SUV39H1, NCR2, TICAM1, RAF1, MBD2,
TP53, IKBKG, HFE, KIR2DL2, SIRT1, ITGAV, IRF3, UBE2I, EMD, PPP3CA, IPO7, UNG, MYD88, TIMELESS, SP100, VKORC1, STAT3, ID1, RELB, MIR1258, ZNF426, CDK1, UBN1, KIR2DS2, E2F1,
LGALS1, CEBPA, CXCL8, IKBKE, RBPJ, RPS6KA3, CBL, DAXX, CEBPB, HLA-B, MAPK14, KEAP1, CCL2, CTCF, CTNNB1, VEGFA, NUP214, CDKN2A, RCAN1, PAX2, RB1, TAB1, NFE2L2, PLCG1, ITGB3,
MYC, H2AX, KDM4A, MAP3K7, AKT1, CIB1, IL2, NPM1, HIF1A, PCBP1, DROSHA, CDK2, CHUK, MMP2, EPHA2, DHX9, SQSTM1, NECTIN1, NME1, ATM, CTSD, LYN, ANG, XRCC5, RPS6KA1,
IL6, FAS, TNFRSF12A, MDM2, PABPC1, TNFRSF6B, CHD3, IFI16, IFNGR1, TGFB1, CD200R1, STAT2, IFNB1, VPS35, HSPA4, TRAF6, IGF2R, EFNA2, EIF4E, MIR155, CD209, MAVS, CAMLG, BRD4, NECTIN2,
NFKB1, DUSP1, CDKN1B, BACH1, CTSB, ANGPT2, BRD2, TLR2, TLK2
